Organism: Rattus norvegicus
Source: Rat Genome Database disease ontology annotations
Evidence codes: ISO sequence orthology

Genes annotated directly (26):
- Abcb11 (ATP binding cassette subfamily B member 11): ISO from ClinVar PMID:10579978; ISO from CTD PMID:18049162
- Abcb4 (ATP binding cassette subfamily B member 4): ISO from ClinVar PMID:12891548
- Pdha1 (pyruvate dehydrogenase E1 subunit alpha 1): ISO from ClinVar PMID:25741868
- Cul4b (cullin 4B): ISO from ClinVar PMID:25741868
- Plec (plectin): ISO from ClinVar PMID:25741868
- Col7a1 (collagen type VII alpha 1 chain): ISO from ClinVar PMID:19344236
- Slc5a6 (solute carrier family 5 member 6): ISO from ClinVar PMID:25741868
- Mpo (myeloperoxidase): ISO from ClinVar PMID:15108282
- Spink5 (serine peptidase inhibitor, Kazal type 5): ISO from ClinVar PMID:11511292
- Alox12b (arachidonate 12-lipoxygenase, 12R type): ISO from ClinVar PMID:25741868
- Ahr (aryl hydrocarbon receptor): ISO from CTD PMID:27869817
- Tac1 (tachykinin, precursor 1): ISO from CTD PMID:19652466
- Artn (artemin): ISO from CTD PMID:27869817
- F2rl1 (F2R like trypsin receptor 1): ISO from CTD PMID:19712758
- Atp8b1 (ATPase phospholipid transporting 8B1): ISO from ClinVar PMID:25741868
- Nmb (neuromedin B): ISO from CTD PMID:29669290
- Hrh1 (histamine receptor H 1): ISO from CTD PMID:19652466
- Pdyn (prodynorphin): ISO from CTD PMID:29669290
- Aloxe3 (arachidonate epidermal lipoxygenase 3): ISO from ClinVar PMID:16116617
- Grp (gastrin releasing peptide): ISO from CTD PMID:29669290
- Grk2 (G protein-coupled receptor kinase 2): severity, ISO PMID:29530536
- Oprm1 (opioid receptor, mu 1): ISO from CTD PMID:27192616
- Hrh4 (histamine receptor H4): ISO from CTD PMID:19652466
- Cad (carbamoyl-phosphate synthetase 2, aspartate transcarbamylase, and dihydroorotase): ISO from ClinVar PMID:25741868
- Scn9a (sodium voltage-gated channel alpha subunit 9): ISO from CTD PMID:24820863
- Tpsab1 (tryptase alpha/beta 1): ISO from CTD PMID:27749843

Further genes annotated to more specific terms (2):
Scnn1b, Ccdc47

Disease: Pruritus
An intense itching sensation that produces the urge to rub or scratch the skin to obtain relief.
Identifier: DOID:9006202
Synonyms: Itching; Pruritis
Parent terms: is a skin disease; is a Skin Manifestations
Child terms with annotated genes: Trichohepatoneurodevelopmental Syndrome (1); Pruritus, Hereditary Localized (1)
